# CLOBETASOL PROPIONATE

Organism: Homo sapiens
Source: DSigDB
Evidence: approved drug, ChEMBL activity

Targets (1):
- NPSR1 (neuropeptide S receptor 1): Potency 1995.3 nM; Potency 11220.2 nM
